Organism: Homo sapiens
Source: KEA3, ARCHS4.coexp library
Content: genes co-expressed with the kinase across public RNA-seq samples

Co-expressed genes (300):
ABL2 ADAM28 ADAP2 ADGRD2 ADGRE2 ADORA3 ADPGK AIF1 AKAP13 ALOX5 ALOX5AP AMD1P4 AMPD3 APBB1IP ARID5A ARRDC2 ATF3 ATP6V0D2 B2M B3GNT5 BCL2A1 BCL3 BEST1 BNIP3P37 BRI3
BTBD19 BTG1 BTG2 C1QA C1QB C1QC C3AR1 C5AR1 C5AR2 CARD14 CASS4 CATIP CCDC200 CCL3 CCL3L1 CCL3L3 CCL4 CD14 CD163 CD300C CD300LB CD4 CD5 CD53 CD6
CD68 CD74 CD83 CD84 CD86 CDKN1A CEBPB CEBPD CGAS CH25H CLEC7A CLN3 CORO7 CREM CSF1R CSF2RA CSRNP1 CXCL16 CYTH1 CYTH4 DAGLB DNAJB1 DOT1L DRAM1 DUSP1
DUSP2 DUSP8P5 DYNLT4 EGR2 EGR3 EHD1 EIF1 EMILIN2 EMP3 ETS2 FCAR FCER1G FCGR1A FCGR1BP FCGRT FLT3LG FMNL3 FNBP4 FOLR2 FOS FOSB FOSL2 FTH1 GADD45B GADD45G
GLUD1P3 GNPTG GPR132 GPR183 GPR34 GPR84 GPX1 GPX1P1 HAUS3 HAVCR2 HBEGF HCLS1 HIVEP3 HLA-DMA HLA-DRB1 HLA-DRB4 HLA-H ICAM1 ICOSLG IER2 IFI30 IFNGR2 IGSF6 IL10 IL10RA
IL1B IL1RN IL4R INGX INPP5D IRAK2 IRF1 ITGAX ITPRIP IZUMO2 JDP2 JUNB KDM6B KLF6 LAIR1 LAPTM5 LCP2 LGMN LHFPL2 LILRB1 LILRB4 LTC4S LY6G5B LY86 MAFB
MAN2B1 MAN2C1 MAP1LC3C MAP2K3 MAP3K8 MCOLN1 METRNL MGAT1 MMP19 MOGAT3 MORN3 MS4A4A MS4A7 MSC MSR1 MYO9B NFATC1 NFKB2 NFKBIA NFKBIB NFKBID NFKBIE NFKBIZ NINJ1 NLRP12
NLRP3 NPL NR4A1 NR4A2 OLR1 OR7D2 OSM OTUD1 P2RX4 P2RX7 PALD1 PARVG PELI1 PER1 PFKFB3 PIK3IP1 PIK3R5 PILRA PIM3 PLAUR PLEK PLEKHM1 PLEKHM1P1 PLEKHO2 PNP
PNRC1 PPARD PPP1R15A PTAFR PTGER4 PTPRE RAB20 RAB7B RASGEF1B RASSF5 REL RELB RELT RGCC RGS1 RHBDF2 RHBG RHOG RHOH RILPL2 RIN3 RIPK2 RNASET2 RNF125 RNF149
RNF166 RNF19B SAMSN1 SERTAD1 SGK1 SH2B3 SH2D3A SH3BP2 SH3TC1 SIGLEC10 SIGLEC8 SIGLEC9 SLC11A1 SLC15A3 SLC16A10 SLC2A5 SLC31A2 SLC43A2 SLC8B1 SLCO2B1 SNX9 SOCS1 SOCS3 SPHK1 SPP1
SRGN STAB1 STK10 STK17A STX11 STX4 SYTL3 TAMALIN TBXAS1 TCF23 TCIRG1 THEMIS2 TICAM1 TIPE3 TLCD2 TLR1 TLR2 TMEM106A TMEM119 TMEM52B TMIGD3 TNF TNFAIP3 TNFAIP8 TNFRSF1B
TNFSF14 TNIP3 TOM1 TRABD TRAF1 TREM1 TREM2 TRIB1 TRIM73 TSC22D3 TSLIG3C TYMP TYROBP UPP1 USP36 VPS37B VSIG4 WDR91 WHAMM ZC3H12A ZFP36 ZFP36L1 ZNF331 ZNF556 ZNFX1

Kinase: PLK3 (polo like kinase 3)
